Phenotype: abnormal horsetail-astral microtubule organization
Species: Schizosaccharomyces pombe
Database: PomBase single-locus phenotype annotations
Description: A cellular process phenotype in which assembly, arrangement of constituent parts, or disassembly of the horsetail-astral microtubule array is abnormal.
Identifier: FYPO:0007501
Synonyms: abnormal horsetail-astral microtubule array organization; abnormal horsetail-astral microtubule organisation
Parent terms: is a abnormal microtubule cytoskeleton organization during meiotic cell cycle

Genes whose perturbation gives this phenotype (1):
- mcp6 (horsetail movement protein Hrs1/Mcp6): mcp6delta (deletion, cell growth assay) PMID:16111942
